LZTS1
Homo sapiens, miEAA, miRTarBase mature

microRNAs (2):
- hsa-miR-135b-5p
- hsa-miR-214-3p
